Cell type: Vascular endothelial cells, Intestine
Species: Homo sapiens
Database: ScType database
Tissue: Intestine

Expressed markers (15):
- APLNR (apelin receptor)
- BTNL9 (butyrophilin like 9)
- CLEC3B (C-type lectin domain family 3 member B)
- ESAM (endothelial cell adhesion molecule)
- ESM1 (endothelial cell specific molecule 1)
- FLT1 (fms related receptor tyrosine kinase 1)
- GJA5 (gap junction protein alpha 5)
- GPIHBP1 (glycosylphosphatidylinositol anchored high density lipoprotein binding protein 1)
- LHX6 (LIM homeobox 6)
- MMRN2 (multimerin 2)
- NOTCH4 (notch receptor 4)
- PRND (prion like protein doppel)
- RP11-328D5.1
- RP11-3K16.2
- SOX17 (SRY-box transcription factor 17)
